lysyl-tRNA aminoacylation
Bos taurus, Gene Ontology annotations

The process of coupling lysine to lysyl-tRNA, catalyzed by lysyl-tRNA synthetase. The lysyl-tRNA synthetase is a class-II synthetase. The activated amino acid is transferred to the 3'-OH group of a lysine-accetping tRNA.

Identifier: GO:0006430
Parent terms: is a tRNA aminoacylation for protein translation
Aspect: biological process
Evidence codes: IEA electronic annotation

Genes annotated directly (1):
- KARS1 (lysyl-tRNA synthetase 1): involved in, IEA
